Gene list: Horsepox virus HSPV160 (CD47 immunoglobulin-like domain)
Species: Homo sapiens
Database: Enrichr library Virus-Host PPI P-HIPSTer 2020
Set type: human proteins that interact, or are predicted to interact, with a virus or viral protein
Resource: http://phipster.org/

Genes (38):
ADRB2, ARHGEF4, ATM, B2M, BAG3, BRCA1, CD47, CD8A, EGFR, EP300, ESR1, EZR, FN1, GRB2, HSPA5, ITGA4, KIR3DS1, LILRB1, LILRB2, MSN, PSMD4, SFN, SIRT1, SMAD3, SRC,
STAT1, STAT3, TP53, TTN, UBC, UBD, VCAM1, YWHAB, YWHAE, YWHAG, YWHAH, YWHAQ, YWHAZ
